Organism: Homo sapiens
Source: EHMN, ConsensusPathDB

Genes (16):
- ACOX2 (acyl-CoA oxidase 2)
- HSD17B4 (hydroxysteroid 17-beta dehydrogenase 4)
- ACOX1 (acyl-CoA oxidase 1)
- EHHADH (enoyl-CoA hydratase and 3-hydroxyacyl CoA dehydrogenase)
- ACOX3 (acyl-CoA oxidase 3, pristanoyl)
- HACL1 (2-hydroxyacyl-CoA lyase 1)
- ACSL4 (acyl-CoA synthetase long chain family member 4)
- ACAA1 (acetyl-CoA acyltransferase 1)
- ACSL1 (acyl-CoA synthetase long chain family member 1)
- ACSL5 (acyl-CoA synthetase long chain family member 5)
- PHYH (phytanoyl-CoA 2-hydroxylase)
- ACSL6 (acyl-CoA synthetase long chain family member 6)
- SCP2 (sterol carrier protein 2)
- SLC27A2 (solute carrier family 27 member 2)
- AMACR (alpha-methylacyl-CoA racemase)
- ACSL3 (acyl-CoA synthetase long chain family member 3)

Pathway: Phytanic acid peroxisomal oxidation
